# palmitoyltransferase complex

Organism: Bos taurus
Source: Gene Ontology annotations
Aspect: cellular component
Evidence codes: IBA biological aspect of ancestor; IEA electronic annotation; ISS sequence or structural similarity

A protein complex with palmitoyltransferase activity.

Genes annotated directly (2):
- GOLGA7 (golgin A7): part of, ISS; IBA; IEA
- ZDHHC9 (zinc finger DHHC-type palmitoyltransferase 9): part of, IEA; ISS

Further genes annotated to more specific terms (6):
ORMDL1, ORMDL2, ORMDL3, SPTLC1, SPTSSA, SPTSSB

Identifier: GO:0002178
Parent terms: is a transferase complex
Child terms with annotated genes: serine palmitoyltransferase complex (6)
